GO0051966 regulation of synaptic transmission glutamatergic
Rattus norvegicus, miEAA, miRWalk GO mature

microRNAs (1):
rno-miR-181a-5p
